Organism: Mus musculus
Source: CellMarker 2.0
Tissue: Kidney
Condition: normal

Marker genes (114):
- Efhd1 (EF hand domain containing 1): single-cell sequencing (PMID 28851704)
- Ca12 (carbonic anhydrase 12): single-cell sequencing (PMID 28851704)
- 9130008F23Rik (RIKEN cDNA 9130008F23 gene): single-cell sequencing (PMID 29622724)
- Fstl1 (follistatin-like 1): single-cell sequencing (PMID 28851704)
- Kit (Kit proto-oncogene receptor tyrosine kinase): single-cell sequencing (PMID 28851704)
- Atp6v1b1 (ATPase, H+ transporting, lysosomal V1 subunit B1): single-cell sequencing (PMID 28851704)
- Hexb (hexosaminidase B): single-cell sequencing (PMID 28851704)
- Aqp6 (aquaporin 6): single-cell sequencing (PMID 28851704)
- Mme (membrane metallo endopeptidase): single-cell sequencing (PMID 28851704, 29622724)
- Tacc2 (transforming, acidic coiled-coil containing protein 2): single-cell sequencing (PMID 28851704)
- Sec23b (SEC23 homolog B, COPII coat complex component): single-cell sequencing (PMID 28851704)
- Dkk3 (dickkopf WNT signaling pathway inhibitor 3): single-cell sequencing (PMID 28851704)
- Hepacam2 (HEPACAM family member 2): single-cell sequencing (PMID 28851704)
- Aldh1l1 (aldehyde dehydrogenase 1 family, member L1): single-cell sequencing (PMID 28851704)
- Emb (embigin): single-cell sequencing (PMID 28851704)
- Tinagl1 (tubulointerstitial nephritis antigen-like 1): single-cell sequencing (PMID 28851704)
- Atp6v0a4 (ATPase, H+ transporting, lysosomal V0 subunit A4): single-cell sequencing (PMID 28851704)
- Mkks (McKusick-Kaufman syndrome): single-cell sequencing (PMID 28851704)
- Slc25a5 (solute carrier family 25 (mitochondrial carrier, adenine nucleotide translocator), member 5): single-cell sequencing (PMID 28851704)
- Parm1 (prostate androgen-regulated mucin-like protein 1): single-cell sequencing (PMID 28851704)
- Pde1a (phosphodiesterase 1A, calmodulin-dependent): single-cell sequencing (PMID 28851704)
- Dab2 (disabled 2, mitogen-responsive phosphoprotein): single-cell sequencing (PMID 28851704)
- Rnf152 (ring finger protein 152): single-cell sequencing (PMID 28851704)
- Ldhb (lactate dehydrogenase B): single-cell sequencing (PMID 28851704)
- Ca2 (carbonic anhydrase 2): single-cell sequencing (PMID 28851704, 29622724)
- Atp6v1a (ATPase, H+ transporting, lysosomal V1 subunit A): single-cell sequencing (PMID 28851704)
- Cox6a1 (cytochrome c oxidase subunit 6A1): single-cell sequencing (PMID 28851704)
- Tdrp (testis development related protein): single-cell sequencing (PMID 28851704)
- Ncoa7 (nuclear receptor coactivator 7): single-cell sequencing (PMID 28851704)
- Pam (peptidylglycine alpha-amidating monooxygenase): single-cell sequencing (PMID 28851704)
- Syn2 (synapsin II): single-cell sequencing (PMID 28851704)
- Ppfibp2 (PTPRF interacting protein, binding protein 2 (liprin beta 2)): single-cell sequencing (PMID 28851704)
- Sdhd (succinate dehydrogenase complex, subunit D, integral membrane protein): single-cell sequencing (PMID 28851704)
- Cox6b1 (cytochrome c oxidase, subunit 6B1): single-cell sequencing (PMID 28851704)
- Gm10221 (predicted gene 10221): single-cell sequencing (PMID 28851704)
- Serpinb9 (serine (or cysteine) peptidase inhibitor, clade B, member 9): single-cell sequencing (PMID 28851704)
- Avpr1a (arginine vasopressin receptor 1A): single-cell sequencing (PMID 28851704)
- S100g (S100 calcium binding protein G): single-cell sequencing (PMID 28851704)
- Atp6v1e1 (ATPase, H+ transporting, lysosomal V1 subunit E1): single-cell sequencing (PMID 28851704)
- Ndufv2 (NADH:ubiquinone oxidoreductase core subunit V2): single-cell sequencing (PMID 28851704)
- Prdx5 (peroxiredoxin 5): single-cell sequencing (PMID 28851704)
- Gadd45g (growth arrest and DNA-damage-inducible 45 gamma): single-cell sequencing (PMID 28851704)
- Mdh1 (malate dehydrogenase 1, NAD (soluble)): single-cell sequencing (PMID 28851704)
- Atp6v1g3 (ATPase, H+ transporting, lysosomal V1 subunit G3): single-cell sequencing (PMID 28851704, 29622724)
- Atp6v1d (ATPase, H+ transporting, lysosomal V1 subunit D): single-cell sequencing (PMID 28851704)
- Cycs (cytochrome c, somatic): single-cell sequencing (PMID 28851704, 29622724)
- Cpsf4l (cleavage and polyadenylation specific factor 4-like): single-cell sequencing (PMID 28851704)
- Fam13a (family with sequence similarity 13, member A): single-cell sequencing (PMID 28851704, 29622724)
- Acat1 (acetyl-Coenzyme A acetyltransferase 1): single-cell sequencing (PMID 28851704)
- Gm26924: single-cell sequencing (PMID 28851704)
- Clcn5 (chloride channel, voltage-sensitive 5): single-cell sequencing (PMID 28851704)
- Itpr2 (inositol 1,4,5-triphosphate receptor 2): single-cell sequencing (PMID 28851704)
- Scand1 (SCAN domain-containing 1): single-cell sequencing (PMID 28851704)
- Clcnkb (chloride channel, voltage-sensitive Kb): single-cell sequencing (PMID 28851704)
- Atp6v0d2 (ATPase, H+ transporting, lysosomal V0 subunit D2): single-cell sequencing (PMID 28851704, 29622724)
- Pgrmc1 (progesterone receptor membrane component 1): single-cell sequencing (PMID 28851704)
- Uqcr11 (ubiquinol-cytochrome c reductase, complex III subunit XI): single-cell sequencing (PMID 28851704)
- Defb1 (defensin beta 1): single-cell sequencing (PMID 28851704)
- Chchd10 (coiled-coil-helix-coiled-coil-helix domain containing 10): single-cell sequencing (PMID 28851704, 29622724)
- Eps8 (EGFR pathway substrate 8): single-cell sequencing (PMID 28851704)
- Sgk1 (serum/glucocorticoid regulated kinase 1): single-cell sequencing (PMID 28851704)
- Rgs2 (regulator of G-protein signaling 2): single-cell sequencing (PMID 28851704)
- Cox7a2 (cytochrome c oxidase subunit 7A2): single-cell sequencing (PMID 28851704)
- Sod2 (superoxide dismutase 2, mitochondrial): single-cell sequencing (PMID 28851704)
- Rhcg (Rh family C glycoprotein): single-cell sequencing (PMID 28851704)
- Atp12a (ATPase, H+/K+ transporting, nongastric, alpha polypeptide): single-cell sequencing (PMID 28851704)
- Atp6v1c2 (ATPase, H+ transporting, lysosomal V1 subunit C2): single-cell sequencing (PMID 28851704)
- Atp6ap1 (ATPase, H+ transporting, lysosomal accessory protein 1): single-cell sequencing (PMID 28851704)
- Ckmt1 (creatine kinase, mitochondrial 1, ubiquitous): single-cell sequencing (PMID 28851704)
- Slc25a4 (solute carrier family 25 (mitochondrial carrier, adenine nucleotide translocator), member 4): single-cell sequencing (PMID 29622724)
- Atp6ap2 (ATPase, H+ transporting, lysosomal accessory protein 2): single-cell sequencing (PMID 28851704)
- Slc26a4 (solute carrier family 26, member 4): single-cell sequencing (PMID 28851704)
- Hes1 (hes family bHLH transcription factor 1): single-cell sequencing (PMID 28851704)
- Mif (macrophage migration inhibitory factor (glycosylation-inhibiting factor)): single-cell sequencing (PMID 29622724)
- Aplp2 (amyloid beta precursor-like protein 2): single-cell sequencing (PMID 28851704)
- Nherf1 (NHERF family PDZ scaffold protein 1): single-cell sequencing (PMID 28851704)
- Id2 (inhibitor of DNA binding 2): single-cell sequencing (PMID 28851704)
- Tbc1d24 (TBC1 domain family, member 24): single-cell sequencing (PMID 29622724)
- Cyc1 (cytochrome c-1): single-cell sequencing (PMID 28851704)
- Rcan2 (regulator of calcineurin 2): single-cell sequencing (PMID 28851704)
- Atp6v0e (ATPase, H+ transporting, lysosomal V0 subunit E): single-cell sequencing (PMID 28851704)
- Tubb2a (tubulin, beta 2A class IIA): single-cell sequencing (PMID 28851704)
- Hmx2 (H6 homeobox 2): single-cell sequencing (PMID 28851704, 29622724)
- Atp6v0b (ATPase, H+ transporting, lysosomal V0 subunit B): single-cell sequencing (PMID 28851704)
- Ralgapa2 (Ral GTPase activating protein, alpha subunit 2 (catalytic)): single-cell sequencing (PMID 28851704)
- Mcoln3 (mucolipin 3): single-cell sequencing (PMID 28851704)
- Tmem213 (transmembrane protein 213): single-cell sequencing (PMID 28851704)
- Ociad2 (OCIA domain containing 2): single-cell sequencing (PMID 28851704)
- Gm10053 (predicted gene 10053): single-cell sequencing (PMID 28851704)
- Atp6v1h (ATPase, H+ transporting, lysosomal V1 subunit H): single-cell sequencing (PMID 28851704)
- Serpinb6b (serine (or cysteine) peptidase inhibitor, clade B, member 6b): single-cell sequencing (PMID 28851704)
- Uqcrb (ubiquinol-cytochrome c reductase binding protein): single-cell sequencing (PMID 29622724)
- Cystm1 (cysteine-rich transmembrane module containing 1): single-cell sequencing (PMID 28851704)
- S100a1 (S100 calcium binding protein A1): single-cell sequencing (PMID 28851704)
- Foxi1 (forkhead box I1): single-cell sequencing (PMID 28851704)
- Hook3 (hook microtubule tethering protein 3): single-cell sequencing (PMID 28851704)
- Atp1b1 (ATPase, Na+/K+ transporting, beta 1 polypeptide): single-cell sequencing (PMID 28851704)
- Aldoa (aldolase A, fructose-bisphosphate): single-cell sequencing (PMID 28851704)
- Insrr (insulin receptor-related receptor): single-cell sequencing (PMID 28851704)
- Mindy1 (MINDY lysine 48 deubiquitinase 1): reported as Fam63a; single-cell sequencing (PMID 28851704)
- Tmem61 (transmembrane protein 61): single-cell sequencing (PMID 29622724)
- Tmem117 (transmembrane protein 117): single-cell sequencing (PMID 28851704)
- Adgrf5 (adhesion G protein-coupled receptor F5): reported as Gpr116; single-cell sequencing (PMID 28851704)
- Tfcp2l1 (transcription factor CP2-like 1): single-cell sequencing (PMID 28851704)
- Atp6v0c (ATPase, H+ transporting, lysosomal V0 subunit C): single-cell sequencing (PMID 28851704)
- Itm2b (integral membrane protein 2B): single-cell sequencing (PMID 28851704)
- Slc4a9 (solute carrier family 4, sodium bicarbonate cotransporter, member 9): single-cell sequencing (PMID 28851704)
- Tmbim4 (transmembrane BAX inhibitor motif containing 4): single-cell sequencing (PMID 28851704)
- Lgals3 (lectin, galactose binding, soluble 3): single-cell sequencing (PMID 28851704)
- Aco2 (aconitase 2, mitochondrial): single-cell sequencing (PMID 28851704)
- Guca2a (guanylate cyclase activator 2a (guanylin)): single-cell sequencing (PMID 28851704)
- Oxgr1 (oxoglutarate (alpha-ketoglutarate) receptor 1): single-cell sequencing (PMID 29622724)
- Ppargc1a (peroxisome proliferative activated receptor, gamma, coactivator 1 alpha): single-cell sequencing (PMID 28851704)
- Atp5mk (ATP synthase membrane subunit k): reported as Usmg5; single-cell sequencing (PMID 28851704)

Cell type: Collecting duct intercalated cell, Kidney
Cell Ontology: CL:1001432
Papers: Psychrophilic proteases dramatically reduce single-cell RNA-seq artifacts: a molecular atlas of kidney development. Development (Cambridge, England) 2017 (PMID 28851704) | Single-cell transcriptomics of the mouse kidney reveals potential cellular targets of kidney disease. Science (New York, N.Y.) 2018 (PMID 29622724)
